Tocopherols
Homo sapiens, Harmonizome dataset CTD Gene-Chemical Interactions

Link: http://ctdbase.org/detail.go?type=chem&acc=D024505
Set type: chemical
Association: gene-chemical associations by manual literature curation
Measurement: association by literature curation

Genes (21):
- ABCC1 (ATP binding cassette subfamily C member 1 (ABCC1 blood group))
- AR (androgen receptor)
- BAX (BCL2 associated X, apoptosis regulator)
- BCL2 (BCL2 apoptosis regulator)
- BCL2L1 (BCL2 like 1)
- CCND1 (cyclin D1)
- CCND3 (cyclin D3)
- CCNE1 (cyclin E1)
- CDK2 (cyclin dependent kinase 2)
- CDK4 (cyclin dependent kinase 4)
- E2F1 (E2F transcription factor 1)
- EGR1 (early growth response 1)
- FOS (Fos proto-oncogene, AP-1 transcription factor subunit)
- GSTO1 (glutathione S-transferase omega 1)
- JUN (Jun proto-oncogene, AP-1 transcription factor subunit)
- KLK3 (kallikrein related peptidase 3)
- MCL1 (MCL1 apoptosis regulator, BCL2 family member)
- MYC (MYC proto-oncogene, bHLH transcription factor)
- RB1 (RB transcriptional corepressor 1)
- TNF (tumor necrosis factor)
- TP53 (tumor protein p53)
